Gene set: STAT2
Species: Homo sapiens
Database: Enrichr library BioPlex 2017
Set type: proteins that physically interact with the named protein or belong to its complex
Resource: http://bioplex.hms.harvard.edu/

Genes (19):
- MYCBP2 (MYC binding protein 2)
- IRF9 (interferon regulatory factor 9)
- USP1 (ubiquitin specific peptidase 1)
- LIPT1 (lipoyltransferase 1)
- TRRAP (transformation/transcription domain associated protein)
- DPP9 (dipeptidyl peptidase 9)
- INSYN2A (inhibitory synaptic factor 2A)
- CREBBP (CREB binding lysine acetyltransferase)
- KLHL10 (kelch like family member 10)
- INPPL1 (inositol polyphosphate phosphatase like 1)
- EP400 (E1A binding protein p400)
- FBXO45 (F-box protein 45)
- ZNF692 (zinc finger protein 692)
- GYPA (glycophorin A (MNS blood group))
- SELENOO (selenoprotein O)
- TACC1 (transforming acidic coiled-coil containing protein 1)
- IARS2 (isoleucyl-tRNA synthetase 2, mitochondrial)
- FBXO11 (F-box protein 11)
- STAT1 (signal transducer and activator of transcription 1)
